pericardial region
Danio rerio, ZFIN single-gene phenotypes, by affected structure or process

An anatomical cluster composed of the heart and associated structures.

Identifier: ZFA:0007115
Parent terms: is a anatomical cluster
Child terms with annotated genes: pericardium (992); heart (1122); primitive heart tube (27); heart tube (203); pericardial cavity (22)
Aspect: zebrafish anatomy
Further genes annotated only to more specific terms: 1720

Genes whose perturbation gives this phenotype (8):
- apc (APC regulator of WNT signaling pathway): (edematous) apc<sd58/sd58> ZDB-PUB-190814-2
- asb2b (ankyrin repeat and SOCS box containing 2b): (swollen) WT + MO1-asb2b ZDB-PUB-211201-6
- ccn1l2 (cellular communication network factor 1, like 2): (edematous) s843Tg + MO1-ccn1l2 ZDB-PUB-190821-7; (edematous) s843Tg + MO2-ccn1l2 ZDB-PUB-190821-7
- cpn1 (carboxypeptidase N subunit 1): (edematous) TL + MO3-cpn1 ZDB-PUB-170514-3
- dync2i2 (dynein 2 intermediate chain 2): (morphology) AB + MO1-dync2i2 ZDB-PUB-200625-4
- itga5 (integrin subunit alpha 5): (edematous) itga5<tbfe1/tbfe1> ZDB-PUB-200708-11
- prmt7 (protein arginine methyltransferase 7): (edematous) AB + MO1-prmt7 ZDB-PUB-181102-4
- zbtb11 (zinc finger and BTB domain containing 11): (edematous) zbtb11<gl11/gl11> ZDB-PUB-170407-2
